Organism: Homo sapiens
Source: Harmonizome dataset HPO Gene-Disease Associations
Set type: phenotype
Association: gene-phenotype associations by mapping disease genes to disease phenotypes
Measurement: association by data aggregation

Genes (33):
ADAMTS10 ADAMTSL4 ARL6 BBS1 BBS10 BBS12 BBS2 BBS4 BBS5 BBS7 BBS9 BEST1 CEP290 CYP1B1 FBN1 FOXC1 FOXE3 HDAC9 HMX1 IFT27 LMX1B LTBP2 LZTFL1 MKKS MKS1
NDP OCRL PAX6 PITX2 TGFB2 TRIM32 TTC8 WDPCP

Gene set: aplasia/hypoplasia of the lens
Absence or underdevelopment of the lens. (Human Phenotype Ontology, HP_0008063)
Link: http://compbio.charite.de/hpoweb/showterm?id=HP:0008063
